Disease: amelogenesis imperfecta hypomaturation type 2A2
Species: Rattus norvegicus
Database: Rat Genome Database disease ontology annotations
Description: An amelogenesis imperfecta that has material basis in homozygous mutation in the matrix metalloproteinase-20 gene (MMP20).
Identifier: DOID:0110060
Synonyms: AI2A2; amelogenesis imperfecta hypomaturation type IIA2; amelogenesis imperfecta, pigmented hypomaturation type, 2; amelogenesis imperfecta type IIA2
Parent terms: is a autosomal recessive disease; is a Amelogenesis Imperfecta Hypomaturation Type
Evidence codes: ISO sequence orthology; ISS sequence or structural similarity

Genes annotated directly (1):
- Mmp20 (matrix metallopeptidase 20): ISO from CTD; ISO from OMIM; ISO from ClinVar PMID:15744043; 1 more
